NGFRAP1
Homo sapiens, Harmonizome dataset Hub Proteins Protein-Protein Interactions

nerve growth factor receptor (TNFRSF16) associated protein 1.  (NCBI Entrez Gene Database, 27018)

Link: http://www.ncbi.nlm.nih.gov/gene/27018
Set type: hub protein
Association: protein-hub protein associations from aggregated protein-protein interaction data
Measurement: association by data aggregation

Genes (82):
- RNF2 (ring finger protein 2)
- OPN1SW (opsin 1, short wave sensitive)
- SDHA (succinate dehydrogenase complex flavoprotein subunit A)
- LIPA (lipase A, lysosomal acid type)
- TDH (L-threonine dehydrogenase (pseudogene))
- HINT1 (histidine triad nucleotide binding protein 1)
- NFS1 (NFS1 cysteine desulfurase)
- SEPHS1 (selenophosphate synthetase 1)
- REXO1L1P (REXO1 like 1, pseudogene)
- NAGK (N-acetylglucosamine kinase)
- GPHN (gephyrin)
- IMMT (inner membrane mitochondrial protein)
- ATIC (5-aminoimidazole-4-carboxamide ribonucleotide formyltransferase/IMP cyclohydrolase)
- SLC6A1 (solute carrier family 6 member 1)
- GNAS (GNAS complex locus)
- FRZB (frizzled related protein)
- CLPX (caseinolytic mitochondrial matrix peptidase chaperone subunit X)
- TPSG1 (tryptase gamma 1)
- APOB (apolipoprotein B)
- GALM (galactose mutarotase)
- IFNA17 (interferon alpha 17)
- CALD1 (caldesmon 1)
- SPR (sepiapterin reductase)
- GCK (glucokinase)
- PROC (protein C, inactivator of coagulation factors Va and VIIIa)
- ACAT1 (acetyl-CoA acetyltransferase 1)
- QTRT1 (queuine tRNA-ribosyltransferase catalytic subunit 1)
- PTCRA (pre T cell antigen receptor alpha)
- ASS1 (argininosuccinate synthase 1)
- ACSL1 (acyl-CoA synthetase long chain family member 1)
- ABCC1 (ATP binding cassette subfamily C member 1 (ABCC1 blood group))
- ASPSCR1 (ASPSCR1 tether for SLC2A4, UBX domain containing)
- YBX3 (Y-box binding protein 3)
- DHRS4 (dehydrogenase/reductase 4)
- RAD51 (RAD51 recombinase)
- SDHD (succinate dehydrogenase complex subunit D)
- TLE5 (TLE family member 5, transcriptional modulator)
- MMP19 (matrix metallopeptidase 19)
- NUP214 (nucleoporin 214)
- TMEM121 (transmembrane protein 121)
- RBFA (ribosome binding factor A)
- SHMT2 (serine hydroxymethyltransferase 2)
- LDHA (lactate dehydrogenase A)
- HYI (hydroxypyruvate isomerase (putative))
- CLPB (ClpB family mitochondrial disaggregase)
- GRHPR (glyoxylate and hydroxypyruvate reductase)
- RELB (RELB proto-oncogene, NF-kB subunit)
- ASPA (aspartoacylase)
- MAN2B1 (mannosidase alpha class 2B member 1)
- GNPTAB (N-acetylglucosamine-1-phosphate transferase subunits alpha and beta)
- UNG (uracil DNA glycosylase)
- UBR5 (ubiquitin protein ligase E3 component n-recognin 5)
- NAGS (N-acetylglutamate synthase)
- CLPS (colipase)
- TXNIP (thioredoxin interacting protein)
- MCAT (malonyl-CoA-acyl carrier protein transacylase)
- ASNS (asparagine synthetase (glutamine-hydrolyzing))
- ADAM2 (ADAM metallopeptidase domain 2)
- GZMB (granzyme B)
- GALE (UDP-galactose-4-epimerase)
- F8 (coagulation factor VIII)
- FBN2 (fibrillin 2)
- LONP1 (lon peptidase 1, mitochondrial)
- TBX22 (T-box transcription factor 22)
- TAC1 (tachykinin precursor 1)
- FURIN (furin, paired basic amino acid cleaving enzyme)
- MVP (major vault protein)
- PRNP (prion protein (Kanno blood group))
- PURB (purine rich element binding protein B)
- PPP4C (protein phosphatase 4 catalytic subunit)
- TRIM54 (tripartite motif containing 54)
- NAGA (alpha-N-acetylgalactosaminidase)
- ARAF (A-Raf proto-oncogene, serine/threonine kinase)
- LNPEP (leucyl and cystinyl aminopeptidase)
- MAN2C1 (mannosidase alpha class 2C member 1)
- DERA (deoxyribose-phosphate aldolase)
- NR2E1 (nuclear receptor subfamily 2 group E member 1)
- FPR1 (formyl peptide receptor 1)
- CUTA (cutA divalent cation tolerance homolog)
- BEX3 (brain expressed X-linked 3)
- GALT (galactose-1-phosphate uridylyltransferase)
- ALLC (allantoicase)
